Organism: Mus musculus
Source: Alliance of Genome Resources disease annotations
Evidence codes: IEA electronic annotation; TAS traceable author statement

Associated genes (1):
- Slc26a3 (solute carrier family 26, member 3): implicated, TAS (Slc26a3<tm1Sole>) PMID:17001077 | implicated via orthology, IEA based on SLC26A3 (Hsa)

Disease: congenital secretory chloride diarrhea 1
A secretory diarrhea characterized by excretion of large amounts of watery stool containing high levels of chloride, resulting in dehydration, hypokalemia, and metabolic alkalosis that has material basis in homozygous mutation in the SLC26A3 gene on chromosome 7q22-q31.
Identifier: DOID:0060296
Synonyms: congenital chloride diarrhea; congenital chloride diarrhea, Finnish type; congenital chloride diarrhoea Finnish type; congenital chloridorrhea; congenital secretory chloride diarrhoea 1; congenital secretory diarrhoea, chloride type
Parent terms: is a secretory diarrhea; is a autosomal recessive disease; is a congenital diarrhea; is a inherited metabolic disorder
